Organism: Mus musculus
Source: MSigDB 2026.2.Mm, GO cellular component

Members (19):
Atg13 Atg14 Becn1 Becn2 Nrbf2 Pik3c3 Pik3ca Pik3cb Pik3cd Pik3cg Pik3r1 Pik3r2 Pik3r3 Pik3r4 Pik3r5 Pik3r6 Rb1cc1 Ulk1 Uvrag

Gene list: GOCC_PHOSPHATIDYLINOSITOL_3_KINASE_COMPLEX
phosphatidylinositol 3-kinase complex
Exact source: GO:0005942
